Organism: Danio rerio
Source: ZFIN single-gene phenotypes, by affected structure or process
Aspect: biological process

Genes whose perturbation gives this phenotype (3):
- rpl22l1 (ribosomal protein L22-like 1): (arrested) WT + MO1-rpl22l1 ZDB-PUB-130312-35
- chtf18 (CTF18, chromosome transmission fidelity factor 18 homolog (S. cerevisiae)): (decreased process quality) TL + MO1-chtf18 ZDB-PUB-250304-3
- rpl22 (ribosomal protein L22): (arrested) WT + MO1-rpl22 ZDB-PUB-130312-35

Phenotype: alpha-beta T cell differentiation
The process in which a precursor cell type acquires the specialized features of an alpha-beta T cell. An alpha-beta T cell is a T cell that expresses an alpha-beta T cell receptor complex.
Identifier: GO:0046632
Synonyms: alpha-beta T lymphocyte differentiation; alpha-beta T-cell differentiation; alpha-beta T-lymphocyte differentiation
Parent terms: is a T cell differentiation; is a alpha-beta T cell activation
